# large conductance calcium-activated potassium channel activity

Organism: Homo sapiens
Source: Gene Ontology annotations
Aspect: molecular function
Evidence codes: IBA biological aspect of ancestor; IDA direct assay; IMP mutant phenotype

Enables the transmembrane transfer of potassium by a channel with a unit conductance of 100 to 220 picoSiemens that opens in response to stimulus by concerted actions of internal calcium ions and membrane potential. Large conductance calcium-activated potassium channels are less sensitive to calcium than are small or intermediate conductance calcium-activated potassium channels. Transport by a channel involves catalysis of facilitated diffusion of a solute (by an energy-independent process) involving passage through a transmembrane aqueous pore or channel, without evidence for a carrier-mediated mechanism.

Genes annotated directly (1):
- KCNMA1 (potassium calcium-activated channel subfamily M alpha 1): enables, IMP PMID:15703204; IDA PMID:7993625; IBA

Shown not to apply (1):
- KCNU1 (potassium calcium-activated channel subfamily U member 1): enables, IBA

Identifier: GO:0060072
Synonyms: BK calcium-activated potassium channel activity; BK KCa channel activity; large conductance KCa channel activity
Parent terms: is a calcium-activated potassium channel activity
